Organism: Homo sapiens
Source: Harmonizome dataset PFOCR Pathway Figure Associations 2023
Set type: pathway

Genes (7):
PML STAT2 IFIT2 TYK2 STAT1 IRF1 IRF2

Gene list: PMC2481274__F2
Type I Interferon: Potential Therapeutic Target for Psoriasis? (Pathway Figure Optical Character Recognition, )
Study: PMC2481274
Link: https://pfocr.wikipathways.org/figures/PMC2481274__F2.html
